projection neuron
Drosophila melanogaster, FlyBase phenotype annotations (phenotypic class, or the anatomical structure affected)

An interneuron that projects from some primary sensory neuropil (e.g. the antennal lobe) to a higher neuropil region.

Identifier: FBbt:00007392
Synonyms: 2nd-order PN; PN; second order projection neuron
Parent terms: is a input/output neuron
Child terms with annotated genes: antennal lobe projection neuron (52); hygrosensory projection neuron (39); thermosensory projection neuron (40); visual projection neuron (27); olfactory projection neuron (41); mechanosensory projection neuron (1); adult antennal mechanosensory and motor center projection neuron (3)

Genes whose perturbation gives this phenotype (7):
- Fmr1 (Fragile X messenger ribonucleoprotein 1): Fmr1<Δ50M> (adult stage) PMID:25804740
- GluClalpha (Glutamate-gated chloride channel subunit alpha): GluClα<unedited> PMID:39231215
- HDAC1 (Histone deacetylase 1): HDAC1<12-37> (somatic clone) PMID:20660276
- HDAC3 (Histone deacetylase 3): HDAC3<N> (somatic clone) PMID:20660276
- Irk2 (Inwardly rectifying potassium channel 2): Irk2<KO> (adult stage) PMID:38979912
- Tango14 (Transport and Golgi organization 14): Tango14<W276C> PMID:38520610
- Vap33 (VAMP-associated protein 33kDa): Vap33<Δ31> (adult stage, decreased number, somatic clone) PMID:33548103

Further genes annotated to more specific terms (77):
Dcr-1, drl, Bx, Snr1, fz2, lola, Strip, Atpalpha, fru, tko, Wnt5, Atg1, GlnRS, Fili, N, spdo, Dscam1, velo, TrpRS, D, meigo, Prosap, sqz, pros, fz,
aux, mir-263b, sev, SMC1, pasha, Bap55, Rab5, Lim1, chinmo, Toll-6, Wnt10, Tbcb, Su(H), Synj, tup, CadN, drosha, GlyRS, hth, babo, AGO1, put, Smox, Gr28b, brm,
trn, kis, Chi, mir-210, caps, Cdc42, Lrp4, Tbcd, dom, PlexA, usp, Sema1a, Atx2, bsh, ph-p, Med, E(Pc), Sumo, sens, acj6, dsh, nub, Sema2a, bi, lwr,
ems, ct
